Set: Viral messenger RNA biosynthesis
Species: Homo sapiens
Database: Enrichr library BioPlanet 2019
Set type: genes taking part in a curated pathway
Resource: https://tripod.nih.gov/bioplanet/

Genes (14):
GTF2F1 GTF2F2 POLR2A POLR2B POLR2C POLR2D POLR2E POLR2F POLR2G POLR2H POLR2I POLR2J POLR2K POLR2L
